# Switched B Cell, spleen

Organism: Homo sapiens
Source: Human Reference Atlas ASCT+B tables
Organ: spleen
References: https://doi.org/10.1007/s00418-013-1172-z; https://https://doi.org/.org/10.1186/s13059-019-1906-x; https://doi.org/10.1186/s13059-019-1906-x; https://doi.org/10.1007/s00418-020-01924-3

Gene markers (3):
- MS4A1+
- CD79a+
- CD19+

Protein markers (4):
- CD20+
- CD27+
- IgD-
- IgM-

Located in: Penicillar Arteriole; Sheathed capillary of spleen; Superficial Zone
